Organism: Homo sapiens
Source: miEAA, GO Annotations indirect mature

microRNAs (603):
hsa-miR-331-3p, hsa-miR-548ah-3p, hsa-let-7i-5p, hsa-miR-424-5p, hsa-miR-548aa, hsa-miR-4477a, hsa-miR-192-5p, hsa-miR-15b-5p, hsa-miR-6131, hsa-miR-17-5p, hsa-miR-6831-5p, hsa-miR-548t-3p, hsa-miR-511-5p, hsa-miR-3689b-3p, hsa-miR-4433a-3p, hsa-miR-655-3p, hsa-miR-377-3p, hsa-miR-548u, hsa-miR-6079, hsa-miR-3162-3p, hsa-miR-4695-5p, hsa-miR-374c-5p, hsa-miR-6833-3p, hsa-miR-30c-1-3p, hsa-miR-496,
hsa-miR-6875-3p, hsa-miR-1183, hsa-miR-324-3p, hsa-miR-6883-5p, hsa-miR-106a-3p, hsa-miR-3184-3p, hsa-miR-16-5p, hsa-miR-1185-5p, hsa-miR-106a-5p, hsa-miR-6832-3p, hsa-miR-4527, hsa-miR-137-3p, hsa-miR-6505-3p, hsa-miR-574-5p, hsa-miR-1258, hsa-miR-8063, hsa-miR-6806-3p, hsa-miR-649, hsa-miR-6741-5p, hsa-miR-6756-5p, hsa-miR-603, hsa-miR-548x-3p, hsa-miR-223-5p, hsa-miR-3190-5p, hsa-miR-132-3p,
hsa-miR-6856-5p, hsa-miR-4478, hsa-miR-5011-5p, hsa-miR-1184, hsa-miR-190a-3p, hsa-miR-548az-3p, hsa-miR-7706, hsa-miR-3689c, hsa-miR-4659b-3p, hsa-miR-3074-3p, hsa-miR-4755-5p, hsa-miR-494-3p, hsa-miR-125b-5p, hsa-miR-5582-3p, hsa-miR-892c-3p, hsa-miR-3165, hsa-miR-5089-3p, hsa-miR-6807-3p, hsa-miR-5580-3p, hsa-miR-4793-5p, hsa-miR-23a-3p, hsa-miR-3160-3p, hsa-miR-551b-5p, hsa-miR-122b-3p, hsa-miR-19a-3p,
hsa-miR-1295b-5p, hsa-miR-8084, hsa-miR-5582-5p, hsa-miR-29a-3p, hsa-miR-567, hsa-miR-4463, hsa-miR-518e-3p, hsa-miR-3182, hsa-miR-548s, hsa-miR-34c-5p, hsa-miR-511-3p, hsa-miR-1266-3p, hsa-miR-548q, hsa-miR-675-5p, hsa-miR-6880-5p, hsa-miR-6771-3p, hsa-miR-6785-5p, hsa-miR-4511, hsa-miR-6867-5p, hsa-miR-5690, hsa-miR-548as-3p, hsa-miR-329-3p, hsa-miR-4485-5p, hsa-let-7d-5p, hsa-miR-548z,
hsa-miR-526b-3p, hsa-miR-6895-3p, hsa-miR-4528, hsa-miR-335-5p, hsa-miR-3128, hsa-miR-497-3p, hsa-miR-302f, hsa-miR-6768-5p, hsa-miR-6739-5p, hsa-miR-4524b-3p, hsa-miR-1273h-5p, hsa-miR-3667-3p, hsa-miR-607, hsa-miR-7106-5p, hsa-miR-580-3p, hsa-miR-6516-5p, hsa-miR-4774-3p, hsa-miR-1248, hsa-miR-6749-3p, hsa-miR-7160-5p, hsa-miR-103a-2-5p, hsa-miR-4768-5p, hsa-miR-6765-5p, hsa-miR-26b-5p, hsa-miR-3934-5p,
hsa-miR-30e-3p, hsa-miR-4667-3p, hsa-miR-548ac, hsa-miR-378a-5p, hsa-miR-605-5p, hsa-miR-568, hsa-miR-3671, hsa-miR-6778-5p, hsa-miR-1231, hsa-miR-362-3p, hsa-miR-576-3p, hsa-miR-138-1-3p, hsa-miR-22-3p, hsa-miR-3158-5p, hsa-miR-6783-5p, hsa-miR-6817-3p, hsa-miR-2682-5p, hsa-miR-200c-3p, hsa-miR-2115-3p, hsa-miR-4458, hsa-miR-4659a-3p, hsa-miR-512-5p, hsa-miR-3191-5p, hsa-miR-4494, hsa-miR-548d-3p,
hsa-miR-4796-3p, hsa-miR-548ap-3p, hsa-miR-548f-3p, hsa-miR-3122, hsa-miR-4709-5p, hsa-miR-4764-5p, hsa-miR-6769b-5p, hsa-miR-6755-5p, hsa-miR-625-3p, hsa-miR-5186, hsa-miR-935, hsa-miR-2276-3p, hsa-let-7e-5p, hsa-miR-93-5p, hsa-miR-4288, hsa-miR-3130-3p, hsa-miR-548am-3p, hsa-miR-222-3p, hsa-miR-6746-5p, hsa-miR-429, hsa-miR-6840-3p, hsa-miR-99b-5p, hsa-miR-6893-5p, hsa-miR-192-3p, hsa-miR-136-5p,
hsa-miR-4470, hsa-miR-3188, hsa-miR-32-5p, hsa-miR-1298-5p, hsa-miR-3664-5p, hsa-miR-593-5p, hsa-miR-149-3p, hsa-miR-3679-5p, hsa-miR-7113-3p, hsa-miR-4802-3p, hsa-miR-4464, hsa-miR-660-3p, hsa-miR-103a-3p, hsa-miR-142-5p, hsa-miR-6511a-5p, hsa-miR-21-5p, hsa-miR-3927-3p, hsa-miR-1303, hsa-miR-6867-3p, hsa-let-7c-3p, hsa-miR-3938, hsa-miR-4310, hsa-miR-3662, hsa-miR-466, hsa-miR-320a-3p,
hsa-miR-329-5p, hsa-miR-7-5p, hsa-miR-4433b-5p, hsa-miR-665, hsa-miR-127-5p, hsa-miR-5006-3p, hsa-miR-548at-3p, hsa-miR-6886-3p, hsa-miR-504-5p, hsa-miR-3926, hsa-miR-6884-5p, hsa-miR-4676-3p, hsa-miR-6845-3p, hsa-miR-590-3p, hsa-miR-3612, hsa-miR-196b-3p, hsa-miR-383-5p, hsa-miR-503-5p, hsa-miR-4645-3p, hsa-miR-1178-3p, hsa-miR-3941, hsa-miR-1281, hsa-miR-6745, hsa-miR-151a-3p, hsa-miR-19b-1-5p,
hsa-miR-3674, hsa-miR-619-5p, hsa-miR-646, hsa-miR-421, hsa-miR-4319, hsa-miR-548j-3p, hsa-miR-4295, hsa-miR-1-3p, hsa-miR-452-5p, hsa-let-7a-2-3p, hsa-miR-4795-3p, hsa-miR-548e-3p, hsa-miR-21-3p, hsa-miR-1322, hsa-miR-6733-5p, hsa-miR-7161-5p, hsa-miR-5586-5p, hsa-miR-519d-5p, hsa-miR-1263, hsa-miR-4714-3p, hsa-miR-30c-5p, hsa-miR-99b-3p, hsa-miR-19b-3p, hsa-miR-6789-5p, hsa-miR-6873-3p,
hsa-miR-454-3p, hsa-miR-6888-3p, hsa-miR-3924, hsa-miR-199b-5p, hsa-miR-5010-3p, hsa-miR-1227-3p, hsa-miR-1224-3p, hsa-miR-3117-3p, hsa-miR-520g-3p, hsa-miR-153-5p, hsa-miR-6815-3p, hsa-miR-1324, hsa-miR-4284, hsa-miR-30b-3p, hsa-miR-6503-5p, hsa-miR-6743-5p, hsa-miR-6504-3p, hsa-miR-450a-1-3p, hsa-miR-6766-5p, hsa-miR-152-3p, hsa-miR-5692c, hsa-miR-219b-3p, hsa-miR-4756-3p, hsa-miR-3689a-3p, hsa-miR-589-3p,
hsa-miR-4687-3p, hsa-miR-548aj-3p, hsa-let-7g-3p, hsa-miR-4711-3p, hsa-miR-548aq-3p, hsa-miR-4772-3p, hsa-miR-455-3p, hsa-miR-4699-3p, hsa-miR-3121-3p, hsa-miR-520h, hsa-miR-548ah-5p, hsa-miR-6872-3p, hsa-miR-4677-3p, hsa-miR-1304-5p, hsa-miR-4311, hsa-miR-8065, hsa-miR-6086, hsa-miR-4446-5p, hsa-miR-3609, hsa-miR-6808-5p, hsa-miR-3929, hsa-miR-1306-5p, hsa-miR-6876-5p, hsa-miR-6780b-5p, hsa-miR-4672,
hsa-miR-4483, hsa-miR-4287, hsa-miR-10a-5p, hsa-miR-296-5p, hsa-miR-6769a-5p, hsa-miR-485-5p, hsa-miR-625-5p, hsa-miR-30c-2-3p, hsa-miR-6868-3p, hsa-miR-4487, hsa-miR-6499-3p, hsa-miR-216b-5p, hsa-miR-6748-5p, hsa-miR-320c, hsa-miR-4763-3p, hsa-miR-8055, hsa-miR-1909-3p, hsa-miR-7158-3p, hsa-miR-548h-3p, hsa-miR-4735-3p, hsa-miR-20a-5p, hsa-miR-4748, hsa-miR-548bb-3p, hsa-miR-6771-5p, hsa-miR-1915-5p,
hsa-miR-30a-5p, hsa-miR-1180-3p, hsa-miR-124-3p, hsa-miR-26a-5p, hsa-miR-1825, hsa-miR-130a-3p, hsa-miR-7847-3p, hsa-miR-196a-5p, hsa-miR-106b-5p, hsa-miR-33a-5p, hsa-miR-193a-3p, hsa-miR-3664-3p, hsa-miR-4761-5p, hsa-miR-1236-3p, hsa-miR-1291, hsa-miR-6779-5p, hsa-miR-34b-3p, hsa-miR-301b-3p, hsa-miR-210-3p, hsa-miR-433-3p, hsa-miR-545-5p, hsa-miR-299-5p, hsa-miR-5088-3p, hsa-miR-301a-3p, hsa-miR-4451,
hsa-miR-615-3p, hsa-miR-3919, hsa-let-7b-5p, hsa-miR-6770-5p, hsa-miR-1827, hsa-miR-1207-5p, hsa-miR-519e-5p, hsa-miR-451b, hsa-miR-138-5p, hsa-miR-126-5p, hsa-miR-488-3p, hsa-miR-940, hsa-miR-155-5p, hsa-miR-8056, hsa-miR-8087, hsa-miR-548m, hsa-miR-186-5p, hsa-miR-215-5p, hsa-miR-4668-5p, hsa-miR-4725-3p, hsa-miR-3689d, hsa-miR-650, hsa-miR-3975, hsa-miR-548ba, hsa-miR-4280,
hsa-miR-887-5p, hsa-miR-200c-5p, hsa-miR-548ag, hsa-miR-5590-5p, hsa-miR-484, hsa-miR-6821-3p, hsa-miR-548ai, hsa-miR-98-5p, hsa-miR-93-3p, hsa-miR-211-5p, hsa-miR-1179, hsa-miR-5000-5p, hsa-miR-2110, hsa-miR-150-5p, hsa-miR-3120-5p, hsa-miR-4699-5p, hsa-miR-632, hsa-miR-6809-3p, hsa-miR-3928-5p, hsa-miR-570-5p, hsa-miR-4719, hsa-miR-5584-3p, hsa-miR-544a, hsa-miR-23b-3p, hsa-miR-4423-3p,
hsa-miR-6720-5p, hsa-miR-383-3p, hsa-miR-6891-5p, hsa-miR-6728-3p, hsa-miR-377-5p, hsa-miR-3153, hsa-miR-550b-2-5p, hsa-miR-3163, hsa-miR-4786-5p, hsa-miR-515-5p, hsa-let-7g-5p, hsa-miR-4271, hsa-miR-6807-5p, hsa-miR-548a-3p, hsa-miR-5695, hsa-miR-3173-3p, hsa-miR-3909, hsa-miR-338-3p, hsa-miR-7110-3p, hsa-miR-1293, hsa-miR-1260b, hsa-miR-4762-5p, hsa-miR-3162-5p, hsa-miR-181a-5p, hsa-miR-6849-3p,
hsa-miR-18b-5p, hsa-miR-369-3p, hsa-miR-6813-5p, hsa-miR-623, hsa-miR-3192-5p, hsa-miR-486-3p, hsa-miR-4539, hsa-miR-6722-3p, hsa-miR-221-3p, hsa-miR-122-5p, hsa-miR-18a-5p, hsa-miR-4330, hsa-miR-1253, hsa-miR-4700-3p, hsa-miR-144-3p, hsa-miR-519d-3p, hsa-miR-760, hsa-miR-6734-3p, hsa-miR-5681b, hsa-miR-527, hsa-miR-27a-3p, hsa-miR-5692b, hsa-miR-9500, hsa-miR-509-3-5p, hsa-miR-449a,
hsa-miR-6830-3p, hsa-miR-488-5p, hsa-miR-147a, hsa-miR-4789-5p, hsa-miR-520d-5p, hsa-miR-493-5p, hsa-miR-6818-5p, hsa-miR-3124-3p, hsa-miR-133a-5p, hsa-miR-938, hsa-miR-1912-3p, hsa-miR-199a-5p, hsa-miR-449c-5p, hsa-miR-4685-3p, hsa-miR-6844, hsa-miR-3605-5p, hsa-miR-6790-3p, hsa-miR-4312, hsa-let-7a-5p, hsa-miR-6780a-5p, hsa-miR-4496, hsa-miR-6806-5p, hsa-miR-2467-5p, hsa-miR-5094, hsa-miR-4256,
hsa-miR-4722-5p, hsa-miR-4679, hsa-miR-7977, hsa-miR-6513-5p, hsa-miR-4652-3p, hsa-miR-4499, hsa-miR-8485, hsa-miR-548c-3p, hsa-miR-490-3p, hsa-miR-518a-5p, hsa-miR-6800-3p, hsa-miR-361-5p, hsa-miR-16-1-3p, hsa-miR-5193, hsa-miR-145-5p, hsa-miR-92b-3p, hsa-miR-6077, hsa-miR-4418, hsa-miR-196a-3p, hsa-miR-130b-3p, hsa-miR-513a-5p, hsa-miR-218-5p, hsa-miR-1260a, hsa-miR-652-3p, hsa-miR-519c-3p,
hsa-miR-1233-5p, hsa-miR-6788-5p, hsa-miR-524-5p, hsa-miR-4649-3p, hsa-miR-4775, hsa-miR-6799-5p, hsa-miR-6758-5p, hsa-miR-1279, hsa-miR-363-5p, hsa-miR-6888-5p, hsa-miR-744-5p, hsa-miR-764, hsa-miR-374a-5p, hsa-miR-618, hsa-miR-125b-1-3p, hsa-miR-874-3p, hsa-miR-107, hsa-miR-374b-5p, hsa-miR-640, hsa-miR-1237-3p, hsa-miR-125a-5p, hsa-miR-4680-5p, hsa-miR-4662a-5p, hsa-miR-186-3p, hsa-miR-34b-5p,
hsa-miR-183-5p, hsa-miR-6828-5p, hsa-miR-92a-3p, hsa-miR-6778-3p, hsa-miR-3152-5p, hsa-miR-3666, hsa-miR-4728-5p, hsa-miR-6073, hsa-miR-548ay-3p, hsa-miR-4688, hsa-miR-182-5p, hsa-miR-4469, hsa-miR-558, hsa-miR-4294, hsa-miR-1277-5p, hsa-miR-214-3p, hsa-miR-148a-3p, hsa-miR-548ar-3p, hsa-miR-204-5p, hsa-miR-188-3p, hsa-miR-1910-3p, hsa-miR-17-3p, hsa-miR-6078, hsa-miR-3677-5p, hsa-miR-5692a,
hsa-miR-6757-5p, hsa-miR-199a-3p, hsa-miR-20b-5p, hsa-miR-4695-3p, hsa-miR-509-5p, hsa-miR-1197, hsa-miR-7157-5p, hsa-miR-2355-3p, hsa-miR-4282, hsa-miR-3668, hsa-miR-193a-5p, hsa-miR-4500, hsa-miR-10b-5p, hsa-miR-6512-3p, hsa-miR-193b-3p, hsa-miR-337-3p, hsa-miR-6085, hsa-miR-4768-3p, hsa-miR-4793-3p, hsa-miR-27b-3p, hsa-miR-6851-5p, hsa-miR-510-5p, hsa-let-7c-5p, hsa-let-7f-5p, hsa-miR-148b-3p,
hsa-miR-4476, hsa-miR-296-3p, hsa-miR-195-5p, hsa-miR-548ae-3p, hsa-miR-4781-3p, hsa-miR-5009-3p, hsa-miR-4799-5p, hsa-miR-217-5p, hsa-miR-106b-3p, hsa-miR-592, hsa-miR-320b, hsa-miR-125a-3p, hsa-miR-32-3p, hsa-miR-297, hsa-miR-6721-5p, hsa-miR-451a, hsa-miR-5581-3p, hsa-miR-3157-3p, hsa-miR-200b-3p, hsa-miR-6852-3p, hsa-miR-142-3p, hsa-miR-6887-3p, hsa-miR-889-3p, hsa-miR-3622a-5p, hsa-miR-4646-3p,
hsa-miR-661, hsa-miR-1205, hsa-miR-3913-5p

microRNA set: Hsp90 protein binding (GO:0051879)
